GO term: carbohydrate derivative biosynthetic process
Species: Aspergillus nidulans FGSC A4
Database: Gene Ontology annotations
Description: The chemical reactions and pathways resulting in the formation of carbohydrate derivative.
Identifier: GO:1901137
Synonyms: carbohydrate derivative anabolism; carbohydrate derivative biosynthesis; carbohydrate derivative formation; carbohydrate derivative synthesis
Parent terms: is a biosynthetic process; is a carbohydrate derivative metabolic process
Child terms with annotated genes: aminoglycan biosynthetic process (15); dolichol-linked oligosaccharide biosynthetic process (15); glycoprotein biosynthetic process (67); nucleotide-sugar biosynthetic process (11); glycolipid biosynthetic process (35); glyceraldehyde-3-phosphate biosynthetic process (2); glycerol-3-phosphate biosynthetic process (2); amino sugar biosynthetic process (19); deoxyribose phosphate biosynthetic process (4); ribose phosphate biosynthetic process (55); glycosyl compound biosynthetic process (11)
Aspect: biological process
Evidence codes: IEA electronic annotation

Genes annotated directly: involved in, IEA (7):
ANIA_07534, ANIA_01620, ANIA_02272, ANIA_04947, ANIA_02626, ANIA_02563, ANIA_08986

Further genes annotated to more specific terms (188):
smp3 ANIA_01502 mpg1 ANIA_04747 ANIA_03626 ANIA_06631 ANIA_00495 ANIA_02752 ANIA_07650 ANIA_02096 ANIA_11054 ANIA_04071 ANIA_01969 ANIA_06571 ANIA_08119 ANIA_11565 ugd2 ANIA_07472 ANIA_06287 ANIA_06857 ANIA_00252 pmt1 ANIA_00265 ANIA_00271 chs7
ANIA_08213 ANIA_05600 gua1 ANIA_11444 ANIA_04716 ANIA_07293 ANIA_10702 ANIA_10753 gup1 ANIA_00490 ANIA_01455 pbn1 ANIA_10047 ANIA_11000 ANIA_03588 ANIA_07715 swoH ANIA_10496 ANIA_05909 atp4 ANIA_04235 ANIA_11141 ANIA_11543 ANIA_06992 ANIA_04739
ANIA_11303 ANIA_05888 ANIA_04031 ANIA_07562 ade13 ANIA_07425 ANIA_00626 ANIA_05011 gpi10 ANIA_04495 ANIA_01048 ANIA_10188 ANIA_06534 ANIA_04591 ANID_20004 cwh41 pigc ANIA_08878 ANIA_00799 ANIA_03826 ANIA_00871 ANIA_00086 ANIA_10032 ANIA_10041 ANIA_01523
sec53 fmn1 ANIA_06286 ANIA_10935 ANIA_04864 alg3 ANIA_04927 ANIA_10611 gpi14 ANIA_00919 ANIA_02494 ANIA_05748 ade1 ANIA_00130 ANIA_05688 ANIA_01796 ANIA_00943 ANIA_10157 gfa1 isn1 ANIA_06589 agm1 tpiA ANIA_10131 ANIA_03169
ANIA_10837 ANIA_09094 ANIA_11124 ANIA_02315 ANIA_11146 ANIA_07672 chsD PIG-S ANIA_08121 ANIA_05346 ANIA_08806 ANIA_00636 alg8 ANIA_06874 cyaA csmA ANID_20017 ura6 ANIA_00259 ANIA_11499 ANIA_10626 mcd4 pmt4 ANIA_05492 adk1
ANIA_09083 atp8 ppm2 ANIA_07028 bimG atp9 ANIA_05589 ANIA_04464 ANIA_01715 ANIA_01082 ANIA_06411 ANIA_02045 gwt1 ANIA_10265 csmB ANIA_05884 pmt2 ANIA_07502 las21 ANIA_06128 ANIA_03566 ANIA_05414 ANIA_00551 ANIA_04683 manA
pyrABCN ANIA_00315 ANIA_08872 ANIA_11163 ANIA_08070 ANIA_05736 ANIA_08720 chsA ANIA_05908 ANIA_06993 ANIA_04395 ANIA_04367 ANIA_05152 ANIA_01965 ANIA_01683 ANIA_05868 alg10 chsC ANIA_10118 ANIA_07375 ANIA_10544 chsB chs3 ANIA_06610 ANIA_03916
ANIA_00502 ANIA_06711 adB pyrG ANIA_04623 mns1B ANIA_05725 ANIA_00367 ANIA_00662 ANIA_03733 ANID_20010 ANIA_11234 ANIA_00049
